# extracellular exosome

Organism: Gallus gallus
Source: Gene Ontology annotations
Aspect: cellular component
Evidence codes: IBA biological aspect of ancestor; IEA electronic annotation; ISA sequence alignment; ISM sequence model; ISO sequence orthology; ISS sequence or structural similarity

A vesicle that is released into the extracellular region by fusion of the limiting endosomal membrane of a multivesicular body with the plasma membrane. Extracellular exosomes, also simply called exosomes, have a diameter of about 40-100 nm.

Genes annotated directly (12):
- ALDOB (aldolase, fructose-bisphosphate B): located in, ISA PMID:2985560
- ANXA1 (annexin A1): located in, IEA; ISS
- CD47 (CD47 molecule): is active in, IBA
- CRYAA (crystallin alpha A): located in, ISS PMID:15135047
- FZD4 (frizzled class receptor 4): located in, ISO PMID:11044615
- GPRC5A (G protein-coupled receptor class C group 5 member A): is active in, IBA
- GPRC5B (G protein-coupled receptor class C group 5 member B): is active in, IBA | located in, IEA
- GPRC5C (G protein-coupled receptor class C group 5 member C): is active in, IBA
- NSUN2 (NOP2/Sun RNA methyltransferase family member 2): located in, IEA; ISS
- RBP4 (retinol binding protein 4): located in, ISM PMID:11738088
- TOLLIP (toll interacting protein): located in, ISA PMID:12814703
- YBX1 (Y-box binding protein 1): located in, IEA; ISS

Genes annotated directly: located in, IEA (43):
ABCB6, ACY1, AGO2, ALB, ANPEP, AOC1, AQP1, AQP2, CA4, CD63, CD81, CD9, CUBN, DICER1, EGF, EPCIP, FASLG, FN1, HSPA4, HSPA8, HSPD1, ITGA2B, LAMP2, NAGLU, PKD1,
PKHD1, PMEL, PROM1, QSOX1, RAB11A, RAP2B, SCNN1A, SCNN1B, SCNN1G, SDCBP, SLC12A1, SLC12A3, SLC26A4, SLC9A3, SNX18, TFRC, VASN, XPNPEP2

Identifier: GO:0070062
Synonyms: exosome; extracellular vesicular exosome
Parent terms: is a extracellular vesicle
